microRNA set: histone H3K9 methyltransferase activity (GO:0046974)
Species: Homo sapiens
Database: miEAA, GO Annotations indirect mature

microRNAs (271):
hsa-let-7b-5p, hsa-let-7c-5p, hsa-miR-1-3p, hsa-miR-101-3p, hsa-miR-103a-3p, hsa-miR-107, hsa-miR-1197, hsa-miR-1207-3p, hsa-miR-1234-3p, hsa-miR-1252-5p, hsa-miR-1253, hsa-miR-1258, hsa-miR-125b-5p, hsa-miR-126-5p, hsa-miR-1260b, hsa-miR-1265, hsa-miR-1271-5p, hsa-miR-1275, hsa-miR-1277-5p, hsa-miR-1278, hsa-miR-1293, hsa-miR-1296-3p, hsa-miR-1296-5p, hsa-miR-132-3p, hsa-miR-133a-3p,
hsa-miR-133b, hsa-miR-135b-3p, hsa-miR-138-2-3p, hsa-miR-139-3p, hsa-miR-140-3p, hsa-miR-152-3p, hsa-miR-154-5p, hsa-miR-15a-5p, hsa-miR-15b-5p, hsa-miR-16-5p, hsa-miR-17-5p, hsa-miR-181a-5p, hsa-miR-181b-5p, hsa-miR-181c-5p, hsa-miR-181d-5p, hsa-miR-1827, hsa-miR-183-5p, hsa-miR-185-5p, hsa-miR-186-3p, hsa-miR-190a-3p, hsa-miR-193b-3p, hsa-miR-194-3p, hsa-miR-194-5p, hsa-miR-195-5p, hsa-miR-196b-3p,
hsa-miR-212-3p, hsa-miR-214-3p, hsa-miR-218-2-3p, hsa-miR-22-3p, hsa-miR-221-3p, hsa-miR-223-5p, hsa-miR-2392, hsa-miR-24-3p, hsa-miR-2467-5p, hsa-miR-26b-5p, hsa-miR-27b-3p, hsa-miR-2909, hsa-miR-296-3p, hsa-miR-29a-3p, hsa-miR-302f, hsa-miR-30a-5p, hsa-miR-30b-5p, hsa-miR-30c-1-3p, hsa-miR-30c-2-3p, hsa-miR-30c-5p, hsa-miR-30d-5p, hsa-miR-30e-5p, hsa-miR-3121-5p, hsa-miR-3135a, hsa-miR-3140-3p,
hsa-miR-3152-3p, hsa-miR-3156-5p, hsa-miR-3157-5p, hsa-miR-3161, hsa-miR-3179, hsa-miR-3180-5p, hsa-miR-3188, hsa-miR-32-5p, hsa-miR-3202, hsa-miR-320b, hsa-miR-324-3p, hsa-miR-329-3p, hsa-miR-331-3p, hsa-miR-346, hsa-miR-3606-3p, hsa-miR-361-5p, hsa-miR-3612, hsa-miR-3616-3p, hsa-miR-3619-5p, hsa-miR-362-3p, hsa-miR-363-5p, hsa-miR-3650, hsa-miR-3658, hsa-miR-3665, hsa-miR-3689d,
hsa-miR-374a-5p, hsa-miR-374b-3p, hsa-miR-377-3p, hsa-miR-3934-5p, hsa-miR-3941, hsa-miR-3942-5p, hsa-miR-423-3p, hsa-miR-424-5p, hsa-miR-4262, hsa-miR-4277, hsa-miR-4278, hsa-miR-4286, hsa-miR-4293, hsa-miR-4310, hsa-miR-4434, hsa-miR-4436b-3p, hsa-miR-4436b-5p, hsa-miR-4437, hsa-miR-4438, hsa-miR-4443, hsa-miR-4447, hsa-miR-4455, hsa-miR-4472, hsa-miR-448, hsa-miR-4483,
hsa-miR-450a-1-3p, hsa-miR-4510, hsa-miR-4512, hsa-miR-4516, hsa-miR-4519, hsa-miR-4524a-5p, hsa-miR-4524b-5p, hsa-miR-4525, hsa-miR-4531, hsa-miR-4533, hsa-miR-4632-5p, hsa-miR-4665-5p, hsa-miR-4666b, hsa-miR-4671-5p, hsa-miR-4674, hsa-miR-4696, hsa-miR-4698, hsa-miR-4703-5p, hsa-miR-4705, hsa-miR-4716-3p, hsa-miR-4719, hsa-miR-4723-5p, hsa-miR-4729, hsa-miR-4733-5p, hsa-miR-4735-5p,
hsa-miR-4742-5p, hsa-miR-4747-5p, hsa-miR-4760-5p, hsa-miR-4768-5p, hsa-miR-4773, hsa-miR-4779, hsa-miR-4789-3p, hsa-miR-4789-5p, hsa-miR-4795-3p, hsa-miR-484, hsa-miR-497-5p, hsa-miR-5010-5p, hsa-miR-5011-5p, hsa-miR-503-5p, hsa-miR-510-3p, hsa-miR-513a-3p, hsa-miR-513b-5p, hsa-miR-513c-3p, hsa-miR-514a-3p, hsa-miR-514b-3p, hsa-miR-5196-5p, hsa-miR-520a-5p, hsa-miR-525-5p, hsa-miR-539-5p, hsa-miR-545-3p,
hsa-miR-548aa, hsa-miR-548ae-3p, hsa-miR-548ah-3p, hsa-miR-548aj-3p, hsa-miR-548am-3p, hsa-miR-548ap-3p, hsa-miR-548aq-3p, hsa-miR-548c-3p, hsa-miR-548j-3p, hsa-miR-548t-3p, hsa-miR-548v, hsa-miR-548x-3p, hsa-miR-556-3p, hsa-miR-5582-3p, hsa-miR-5692a, hsa-miR-5698, hsa-miR-570-3p, hsa-miR-5703, hsa-miR-574-5p, hsa-miR-579-3p, hsa-miR-580-3p, hsa-miR-584-3p, hsa-miR-584-5p, hsa-miR-589-3p, hsa-miR-590-3p,
hsa-miR-603, hsa-miR-6083, hsa-miR-6134, hsa-miR-615-3p, hsa-miR-625-5p, hsa-miR-627-3p, hsa-miR-646, hsa-miR-650, hsa-miR-6504-3p, hsa-miR-6507-5p, hsa-miR-651-3p, hsa-miR-6515-5p, hsa-miR-656-3p, hsa-miR-664b-3p, hsa-miR-6731-5p, hsa-miR-6735-5p, hsa-miR-6745, hsa-miR-6747-5p, hsa-miR-6748-5p, hsa-miR-6756-5p, hsa-miR-6758-3p, hsa-miR-6759-5p, hsa-miR-6766-5p, hsa-miR-6768-3p, hsa-miR-6782-5p,
hsa-miR-6788-5p, hsa-miR-6789-5p, hsa-miR-6793-5p, hsa-miR-6794-5p, hsa-miR-6795-3p, hsa-miR-6799-5p, hsa-miR-6809-5p, hsa-miR-6824-5p, hsa-miR-6825-5p, hsa-miR-6826-3p, hsa-miR-6828-5p, hsa-miR-6833-3p, hsa-miR-6838-5p, hsa-miR-6851-5p, hsa-miR-6864-5p, hsa-miR-6867-5p, hsa-miR-6870-5p, hsa-miR-6871-5p, hsa-miR-6878-5p, hsa-miR-6879-5p, hsa-miR-6880-5p, hsa-miR-6887-3p, hsa-miR-6895-5p, hsa-miR-7107-5p, hsa-miR-7111-5p,
hsa-miR-7151-3p, hsa-miR-7157-5p, hsa-miR-7160-3p, hsa-miR-718, hsa-miR-758-5p, hsa-miR-761, hsa-miR-7843-5p, hsa-miR-8055, hsa-miR-8061, hsa-miR-8063, hsa-miR-8065, hsa-miR-8085, hsa-miR-8485, hsa-miR-877-3p, hsa-miR-885-5p, hsa-miR-92a-3p, hsa-miR-92b-3p, hsa-miR-944, hsa-miR-95-5p, hsa-miR-96-5p, hsa-miR-98-5p
